Gene list: Granular Cell Tumor
Species: Homo sapiens
Database: Harmonizome dataset DisGeNET Gene-Disease Associations
Link: https://www.disgenet.org/browser/0/1/0/C0085167
Set type: disease
Association: gene-disease associations curated from genetic association studies
Measurement: genetic association by data aggregation from genome-wide association and other genetic association studies

Genes (19):
- FASN (fatty acid synthase)
- ATP6AP2 (ATPase H+ transporting accessory protein 2)
- ATP6AP1 (ATPase H+ transporting accessory protein 1)
- SOS1 (SOS Ras/Rac guanine nucleotide exchange factor 1)
- PTPN11 (protein tyrosine phosphatase non-receptor type 11)
- TFE3 (transcription factor binding to IGHM enhancer 3)
- MKI67 (marker of proliferation Ki-67)
- CD68 (CD68 molecule)
- INHA (inhibin subunit alpha)
- ACTB (actin beta)
- SPP1 (secreted phosphoprotein 1)
- S100A1 (S100 calcium binding protein A1)
- TTF1 (transcription termination factor 1)
- PTEN (phosphatase and tensin homolog)
- NKX2-1 (NK2 homeobox 1)
- S100B (S100 calcium binding protein B)
- CASP3 (caspase 3)
- UCHL1 (ubiquitin C-terminal hydrolase L1)
- SOX10 (SRY-box transcription factor 10)
